Organism: Drosophila melanogaster
Source: Gene Ontology annotations
Aspect: molecular function
Evidence codes: TAS traceable author statement

Genes annotated directly (51):
- CG10513 (uncharacterized protein): enables, TAS PMID:32540344
- CG10514 (uncharacterized protein): enables, TAS PMID:32540344
- CG10550 (uncharacterized protein): enables, TAS PMID:32540344
- CG10553 (uncharacterized protein): enables, TAS PMID:32540344
- CG10559 (uncharacterized protein): enables, TAS PMID:32540344
- CG10560 (uncharacterized protein): enables, TAS PMID:32540344
- CG10562 (uncharacterized protein): enables, TAS PMID:32540344
- CG11878 (uncharacterized protein): enables, TAS PMID:32540344
- CG11889 (uncharacterized protein): enables, TAS PMID:32540344
- CG11891 (uncharacterized protein): enables, TAS PMID:32540344
- CG11892 (uncharacterized protein): enables, TAS PMID:32540344
- CG11893 (uncharacterized protein): enables, TAS PMID:32540344
- CG13360 (uncharacterized protein): enables, TAS PMID:32540344
- CG13658 (uncharacterized protein): enables, TAS PMID:32540344
- CG13659 (uncharacterized protein): enables, TAS PMID:32540344
- CG13813 (uncharacterized protein): enables, TAS PMID:32540344
- CG14314 (uncharacterized protein): enables, TAS PMID:32540344
- CG16898 (uncharacterized protein): enables, TAS PMID:32540344
- CG18765 (uncharacterized protein): enables, TAS PMID:32540344
- CG2004 (uncharacterized protein): enables, TAS PMID:32540344
- CG31087 (uncharacterized protein): enables, TAS PMID:32540344
- CG31097 (uncharacterized protein): enables, TAS PMID:32540344
- CG31098 (uncharacterized protein): enables, TAS PMID:32540344
- CG31099 (uncharacterized protein): enables, TAS PMID:32540344
- CG31102 (uncharacterized protein): enables, TAS PMID:32540344
- CG31104 (uncharacterized protein): enables, TAS PMID:32540344
- CG31288 (uncharacterized protein): enables, TAS PMID:32540344
- CG31300 (uncharacterized protein): enables, TAS PMID:32540344
- CG31370 (uncharacterized protein): enables, TAS PMID:32540344
- CG31380 (uncharacterized protein): enables, TAS PMID:32540344
- CG31436 (uncharacterized protein): enables, TAS PMID:32540344
- CG31974 (uncharacterized protein): enables, TAS PMID:32540344
- CG31975 (uncharacterized protein): enables, TAS PMID:32540344
- CG32195 (uncharacterized protein): enables, TAS PMID:32540344
- CG33301 (uncharacterized protein): enables, TAS PMID:32540344
- CG33509 (uncharacterized protein): enables, TAS PMID:32540344
- CG33510 (uncharacterized protein): enables, TAS PMID:32540344
- CG33511 (uncharacterized protein): enables, TAS PMID:32540344
- CG5126 (uncharacterized protein): enables, TAS PMID:32540344
- CG5644 (uncharacterized protein): enables, TAS PMID:32540344
- CG6830 (uncharacterized protein): enables, TAS PMID:32540344
- CG6834 (uncharacterized protein): enables, TAS PMID:32540344
- CG6908 (uncharacterized protein): enables, TAS PMID:32540344
- CG7135 (uncharacterized protein): enables, TAS PMID:32540344
- CG9259 (uncharacterized protein): enables, TAS PMID:32540344
- CG9497 (uncharacterized protein): enables, TAS PMID:32540344
- CG9498 (uncharacterized protein): enables, TAS PMID:32540344
- CHKov1 (CHK domain ov1): enables, TAS PMID:32540344
- CHKov2 (CHK domain ov2): enables, TAS PMID:32540344
- JhI-26 (Juvenile hormone-inducible protein 26): enables, TAS PMID:32540344
- pkm (Pinkman): enables, TAS PMID:32540344

GO term: ecdysteroid 22-kinase activity
Catalysis of the reaction: an ecdysteroid + ATP = an ecdysteroid 22-phosphate + ADP + H+.
Identifier: GO:0106389
Parent terms: is a kinase activity
